CTC-479C5.16
Homo sapiens, miEAA, NPInter mature

microRNAs (2):
hsa-miR-370-3p, hsa-miR-373-3p
